regulation of reproductive process (GO:2000241)
Rattus norvegicus, miEAA, GO Annotations indirect mature

microRNAs (1):
- rno-miR-652-3p
